microRNA set: negative regulation of lipid binding (GO:1900131)
Species: Mus musculus
Database: miEAA, GO Annotations indirect mature

microRNAs (2):
- mmu-miR-324-3p
- mmu-miR-694
